# dinucleotide insertion or deletion binding (GO:0032139)

Organism: Homo sapiens
Source: miEAA, GO Annotations indirect mature

microRNAs (93):
- hsa-miR-1-3p
- hsa-miR-101-3p
- hsa-miR-106a-5p
- hsa-miR-106b-5p
- hsa-miR-1224-3p
- hsa-miR-1234-3p
- hsa-miR-124-3p
- hsa-miR-1246
- hsa-miR-1343-3p
- hsa-miR-145-5p
- hsa-miR-150-5p
- hsa-miR-155-5p
- hsa-miR-15a-5p
- hsa-miR-16-1-3p
- hsa-miR-16-5p
- hsa-miR-17-5p
- hsa-miR-183-5p
- hsa-miR-186-3p
- hsa-miR-18a-3p
- hsa-miR-18a-5p
- hsa-miR-1913
- hsa-miR-193b-3p
- hsa-miR-20a-5p
- hsa-miR-20b-5p
- hsa-miR-21-5p
- hsa-miR-216b-3p
- hsa-miR-222-5p
- hsa-miR-23a-5p
- hsa-miR-23b-5p
- hsa-miR-24-3p
- hsa-miR-26b-5p
- hsa-miR-302a-3p
- hsa-miR-302b-3p
- hsa-miR-302c-3p
- hsa-miR-302d-3p
- hsa-miR-302e
- hsa-miR-30a-5p
- hsa-miR-3120-5p
- hsa-miR-3159
- hsa-miR-3163
- hsa-miR-3182
- hsa-miR-324-3p
- hsa-miR-326
- hsa-miR-345-5p
- hsa-miR-3686
- hsa-miR-372-3p
- hsa-miR-373-3p
- hsa-miR-374c-3p
- hsa-miR-4635
- hsa-miR-4642
- hsa-miR-4659a-3p
- hsa-miR-4659b-3p
- hsa-miR-4720-5p
- hsa-miR-4728-3p
- hsa-miR-4735-5p
- hsa-miR-4742-3p
- hsa-miR-4743-3p
- hsa-miR-4775
- hsa-miR-4799-3p
- hsa-miR-498-5p
- hsa-miR-5002-5p
- hsa-miR-519d-3p
- hsa-miR-520a-3p
- hsa-miR-520b-3p
- hsa-miR-520c-3p
- hsa-miR-520d-3p
- hsa-miR-520e-3p
- hsa-miR-520g-3p
- hsa-miR-520h
- hsa-miR-526b-3p
- hsa-miR-542-3p
- hsa-miR-548u
- hsa-miR-5580-3p
- hsa-miR-5580-5p
- hsa-miR-5588-5p
- hsa-miR-590-3p
- hsa-miR-615-3p
- hsa-miR-6742-3p
- hsa-miR-6783-3p
- hsa-miR-6787-3p
- hsa-miR-6852-5p
- hsa-miR-6866-5p
- hsa-miR-6872-3p
- hsa-miR-6888-3p
- hsa-miR-7-5p
- hsa-miR-7107-5p
- hsa-miR-7161-5p
- hsa-miR-7855-5p
- hsa-miR-8087
- hsa-miR-877-5p
- hsa-miR-92b-3p
- hsa-miR-93-5p
- hsa-miR-939-3p
